P-body
Homo sapiens, Gene Ontology annotations

A focus in the cytoplasm where mRNAs may become inactivated by decapping or some other mechanism. Protein and RNA localized to these foci are involved in mRNA degradation, nonsense-mediated mRNA decay (NMD), translational repression, and RNA-mediated gene silencing.

Identifier: GO:0000932
Synonyms: cytoplasmic mRNA processing body; P body
Parent terms: is a cytoplasmic ribonucleoprotein granule
Aspect: cellular component
Evidence codes: IBA biological aspect of ancestor; IDA direct assay; IEA electronic annotation; IMP mutant phenotype; ISS sequence or structural similarity; NAS non-traceable author statement

Genes annotated directly (54):
- AGO2 (argonaute RISC catalytic component 2): located in, IDA PMID:20616046; IDA PMID:22915799; IDA PMID:23125361; IEA
- AJUBA (ajuba LIM protein): is active in, IBA | located in, IDA PMID:20616046; IEA
- APOBEC3D (apolipoprotein B mRNA editing enzyme catalytic subunit 3D): is active in, IBA | located in, IDA PMID:22915799; IEA
- APOBEC3F (apolipoprotein B mRNA editing enzyme catalytic subunit 3F): is active in, IBA | located in, IDA PMID:16699599; IDA PMID:22915799; IEA
- APOBEC3G (apolipoprotein B mRNA editing enzyme catalytic subunit 3G): is active in, IBA | located in, IDA PMID:16699599; IDA PMID:22915799; IEA
- APOBEC3H (apolipoprotein B mRNA editing enzyme catalytic subunit 3H): is active in, IBA | located in, IDA PMID:22915799; IEA
- C9orf72 (C9orf72-SMCR8 complex subunit): located in, IDA PMID:27037575; IEA
- CAPRIN1 (cell cycle associated protein 1): located in, ISS
- CNOT1 (CCR4-NOT transcription complex subunit 1): is active in, IBA | located in, IDA PMID:21976065; ISS; IEA
- CNOT3 (CCR4-NOT transcription complex subunit 3): is active in, IBA | located in, ISS; IEA
- CNOT7 (CCR4-NOT transcription complex subunit 7): is active in, IBA | located in, ISS; IEA
- CNOT9 (CCR4-NOT transcription complex subunit 9): is active in, IBA | located in, ISS; IEA
- DCP1A (decapping mRNA 1A): is active in, IBA | located in, NAS PMID:33059440; ISS; IEA
- DCP1B (decapping mRNA 1B): is active in, IBA | located in, NAS PMID:33059440
- DCP2 (decapping mRNA 2): is active in, IBA | located in, IDA PMID:20616046; NAS PMID:33059440; IEA
- DDX6 (DEAD-box helicase 6): is active in, IBA | located in, IDA PMID:16699599; IDA PMID:20616046; IDA PMID:20826699; IDA PMID:22915799; 5 more | part of, IMP PMID:22022269
- DIS3L2 (DIS3 like 3'-5' exoribonuclease 2): is active in, IBA | located in, IDA PMID:23756462; IEA
- EDC3 (enhancer of mRNA decapping 3): is active in, IBA | located in, NAS PMID:33059440; IEA
- EDC4 (enhancer of mRNA decapping 4): is active in, IBA | located in, IDA PMID:20826699; NAS PMID:33059440; IEA
- EIF4E (eukaryotic translation initiation factor 4E): located in, IDA PMID:16157702; IDA PMID:20616046; IDA PMID:24335285; IEA
- EIF4E2 (eukaryotic translation initiation factor 4E family member 2): located in, IDA PMID:23991149; IEA
- EIF4ENIF1 (eukaryotic translation initiation factor 4E nuclear import factor 1): located in, IDA PMID:16157702; IDA PMID:22966201; IDA PMID:23991149; IDA PMID:24335285; 2 more
- FAM184A (family with sequence similarity 184 member A): located in, IDA PMID:33957083; IEA
- GARRE1 (granule associated Rac and RHOG effector 1): located in, IDA PMID:29395067; IEA
- IGF2BP1 (insulin like growth factor 2 mRNA binding protein 1): located in, IDA PMID:29476152; IEA
- IGF2BP2 (insulin like growth factor 2 mRNA binding protein 2): located in, IDA PMID:29476152; IEA
- IGF2BP3 (insulin like growth factor 2 mRNA binding protein 3): located in, IDA PMID:29476152; IEA
- LIMD1 (LIM domain containing 1): is active in, IBA | located in, IDA PMID:20616046; IEA
- LIN28A (lin-28 RNA binding posttranscriptional regulator A): located in, IDA PMID:17617744; IEA
- LSM14A (LSM14A mRNA processing body assembly factor): is active in, IBA | located in, IDA PMID:16484376; IDA PMID:17074753; IEA
- MEX3A (mex-3 RNA binding family member A): located in, IDA PMID:23408853; IEA
- MEX3B (mex-3 RNA binding family member B): located in, IDA PMID:23408853; IEA
- MOV10 (Mov10 RNA helicase): located in, IDA PMID:16289642; IDA PMID:24726324; IDA PMID:27974568; IEA
- NBDY (negative regulator of P-body association): located in, IDA PMID:27918561; IEA
- PATL1 (PAT1 homolog 1, processing body mRNA decay factor): is active in, IBA | located in, IDA PMID:20543818; IDA PMID:20584987; IDA PMID:20826699; IDA PMID:20852261; 1 more
- PNRC2 (proline rich nuclear receptor coactivator 2): is active in, IBA | located in, IDA PMID:19150429; IEA
- PSMC2 (proteasome 26S subunit, ATPase 2): located in, ISS
- PTBP1 (polypyrimidine tract binding protein 1): located in, IMP PMID:40965981; IEA
- PUM1 (pumilio RNA binding family member 1): located in, IDA PMID:20818387; IEA
- RC3H1 (ring finger and CCCH-type domains 1): located in, IMP PMID:31636267; ISS; IEA
- SHFL (shiftless antiviral inhibitor of ribosomal frameshifting): located in, IDA PMID:27974568; IEA
- SYNE1 (spectrin repeat containing nuclear envelope protein 1): located in, IDA (part of skin fibroblast; part of dermis) PMID:24862572
- TNRC6A (trinucleotide repeat containing adaptor 6A): is active in, IDA PMID:31400113; IBA | located in, IDA PMID:20616046; IEA
- TRIM71 (tripartite motif containing 71): is active in, IBA | located in, IDA PMID:23125361; ISS; IEA
- UBAP2 (ubiquitin associated protein 2): located in, ISS
- WTIP (WT1 interacting protein): is active in, IBA | located in, IDA PMID:20616046; IEA
- XRN1 (5'-3' exoribonuclease 1): located in, NAS PMID:33059440; IEA
- YTHDF1 (YTH N6-methyladenosine RNA binding protein F1): located in, IDA PMID:32492408; IEA
- YTHDF2 (YTH N6-methyladenosine RNA binding protein F2): located in, IDA PMID:24284625; IDA PMID:31292544; IDA PMID:32492408; IEA
- YTHDF3 (YTH N6-methyladenosine RNA binding protein F3): located in, IDA PMID:32492408; IEA
- ZC3H12A (zinc finger CCCH-type containing 12A): located in, IDA PMID:22055188; IDA PMID:26134560; IEA
- ZC3H12D (zinc finger CCCH-type containing 12D): located in, IDA PMID:24415781; IDA PMID:26134560; IEA
- ZFP36 (ZFP36 zinc finger CCCH-type): located in, IDA PMID:17369404; IDA PMID:21964062; IEA
- ZFP36L1 (ZFP36 like 1 zinc finger CCCH-type): located in, IDA PMID:17369404; IEA

Genes annotated directly: located in, ISS; IEA (7):
C0HMG9 NANOS2 NANOS3 PSMA2 PSMA4 PSMA6 PSMC3

Genes annotated directly: is active in, IBA | located in, IEA (4):
LSM1 PAN2 PATL2 TNRC6B

Genes annotated directly: located in, IEA (17):
UPF1, AGO1, PAN3, YBX1, TRIM23, HAX1, NOCT, AGO3, RC3H2, AGO4, CPEB1, CARHSP1, ISG20, RBPMS, ELAVL1, CSDE1, TRIM21

Genes annotated directly: is active in, IBA (13):
AICDA, APOBEC3A, APOBEC3B, APOBEC3C, CNOT2, CNOT8, DCPS, LSM3, LSM4, LSM6, SAMD4A, SAMD4B, TNRC6C

Shown not to apply (1):
- L1RE1: located in, IDA PMID:17562864

Complexes and other annotated entities (2):
- RNA decapping and exonuclease complex, DCP1A variant: located in, NAS PMID:33059440
- RNA decapping and exonuclease complex, DCP1B variant: located in, NAS PMID:33059440
